Organism: Homo sapiens
Source: Enrichr library DisGeNET
Set type: genes associated with a disease
Resource: https://www.disgenet.org

Genes (23):
- PLAU (plasminogen activator, urokinase)
- IGF1 (insulin like growth factor 1)
- REM1 (RRAD and GEM like GTPase 1)
- AR (androgen receptor)
- C9 (complement C9)
- APOE (apolipoprotein E)
- TSPAN12 (tetraspanin 12)
- NDP (norrin cystine knot growth factor NDP)
- MAOB (monoamine oxidase B)
- SOD1 (superoxide dismutase 1)
- NDP-AS1 (NDP antisense RNA 1)
- STAT3 (signal transducer and activator of transcription 3)
- MMP7 (matrix metallopeptidase 7)
- MAOA (monoamine oxidase A)
- MMP9 (matrix metallopeptidase 9)
- CD59 (CD59 molecule (CD59 blood group))
- LRP5 (LDL receptor related protein 5)
- FZD4 (frizzled class receptor 4)
- TP53 (tumor protein p53)
- SYP (synaptophysin)
- KIR2DL1 (killer cell immunoglobulin like receptor, two Ig domains and long cytoplasmic tail 1)
- HMCES (5-hydroxymethylcytosine binding, ES cell specific)
- CMAS (cytidine monophosphate N-acetylneuraminic acid synthetase)

Gene list: Norrie disease
